GO term: arabinose catabolic process
Species: Schizosaccharomyces pombe
Database: Gene Ontology annotations
Description: The chemical reactions and pathways resulting in the breakdown of arabinose, arabino-pentose.
Identifier: GO:0019568
Synonyms: arabinose breakdown; arabinose catabolism; arabinose degradation
Parent terms: is a pentose catabolic process; is a arabinose metabolic process
Aspect: biological process
Evidence codes: ISO sequence orthology

Genes annotated directly: involved in, ISO (4):
- SPOM_SPAC26F1.07 (NADPH-dependent aldo-keto reductase)
- SPOM_SPAC2F3.05C (xylose and arabinose reductase)
- SPOM_SPAP32A8.02 (xylose and arabinose reductase)
- SPOM_SPBC28F2.05C (xylose and arabinose reductase)
